Organism: Candida parapsilosis CDC317
Source: Gene Ontology annotations
Aspect: molecular function
Evidence codes: IEA electronic annotation

Genes annotated directly (2):
- ENA2 (Na(+)-exporting P-type ATPase): enables, IEA
- HAK1 (Hak1p): enables, IEA

Further genes annotated to more specific terms (1):
TRK1

GO term: potassium ion transmembrane transporter activity
Enables the transfer of potassium ions (K+) from one side of a membrane to the other.
Identifier: GO:0015079
Synonyms: potassium transporter activity
Parent terms: is a metal ion transmembrane transporter activity
Child terms with annotated genes: high-affinity potassium ion transmembrane transporter activity (1)
